# striated muscle thin filament

Organism: Homo sapiens
Source: Gene Ontology annotations
Aspect: cellular component
Evidence codes: IBA biological aspect of ancestor; IDA direct assay; IEA electronic annotation

Filaments formed of actin and associated proteins; attached to Z discs at either end of sarcomeres in myofibrils.

Genes annotated directly (10):
- ACTA1 (actin alpha 1, skeletal muscle): is active in, IBA | located in, IDA PMID:15198992
- LMOD1 (leiomodin 1): is active in, IBA
- LMOD2 (leiomodin 2): is active in, IBA
- LMOD3 (leiomodin 3): is active in, IBA | located in, IDA (part of myotube) PMID:25250574
- TMOD1 (tropomodulin 1): is active in, IBA | located in, IDA PMID:25250574; IDA (part of myotube) PMID:25250574; IDA (has target end location cardiac muscle cell) PMID:38168645
- TMOD2 (tropomodulin 2): is active in, IBA
- TMOD3 (tropomodulin 3): is active in, IBA | located in, IEA
- TMOD4 (tropomodulin 4): is active in, IBA | located in, IDA PMID:25250574; IEA
- TNNT2 (troponin T2, cardiac type): located in, IDA PMID:12186860
- TTN (titin): located in, IDA PMID:11717165

Further genes annotated to more specific terms (12):
- TNNI1 (troponin I1, slow skeletal type)
- PVALEF (parvalbumin like EF-hand containing)
- TNNT1 (troponin T1, slow skeletal type)
- TNNI3 (troponin I3, cardiac type)
- TNNC2 (troponin C2, fast skeletal type)
- TPM4 (tropomyosin 4)
- TPM3 (tropomyosin 3)
- TNNC1 (troponin C1, slow skeletal and cardiac type)
- TNNT3 (troponin T3, fast skeletal type)
- TNNI2 (troponin I2, fast skeletal type)
- TPM2 (tropomyosin 2)
- TPM1 (tropomyosin 1)

Identifier: GO:0005865
Parent terms: is a myofilament; part of actin cytoskeleton; part of sarcomere
Child terms with annotated genes: troponin complex (9); muscle thin filament tropomyosin (4)
